Organism: Homo sapiens
Source: Harmonizome dataset TargetScan Predicted Nonconserved microRNA Targets
Set type: microRNA
Association: target gene-microRNA associations predicted using nonconserved miRNA seed sequences
Measurement: association by computational motif search

Genes (285):
SPECC1 SDHD UTP3 IKBIP RGSL1 ZNF585A IL38 TCFL5 SLC28A3 NOAZFP VPS29 INTS4 C2orf69 KCNH1 ERI2 TRAPPC3L CCDC85A KIR2DL5B GALNT16 ZSCAN23 ARHGAP20 ASAP1 FCN3 MAL TXNL4A
POLR2J ZSWIM7 GPRASP1 GEMIN4 CSTF1 ARHGAP26 CFHR5 CSF1R ZNF583 TRIM7 LRRC61 TDRD1 TRDN GALNS TUBGCP5 SEPHS2 UCP3 ZNF770 SKAP1 DAGLB INIP AIF1 IGDCC4 KRT2 BIRC5
ISOC1 EDA2R CRNKL1 KIAA0040 SBF2 SOST NFKB1 PACC1 DDX20 GOLGA4 PLPP6 FEZ1 FAM3A ARL5A ANKUB1 BBLN HARS2 SCARA3 ADH6 LINC02915 ZNF619 MXD1 ABLIM1 SHANK2 PLET1
EFHC1 RAB30 PRKN RAD51AP1 CXCR1 SLC13A5 ZNF365 INHBE POMK ARF3 MRGPRX3 EVL DSTN FGF5 PARP14 DCHS2 TRIM40 MAPKAPK2 ENTREP1 CES3 SPRYD4 INSM2 BEST1 PPM1E ZMYND19
RSPO1 DPT SEMA6A CIB2 SCNN1D ERLEC1 ARHGEF19 CBLB PIP4P2 ETV7 TUBB4B ASIC4 PPIL2 ADPRHL1 DDX3Y DHRS11 INO80 POPDC3 TMEM119 ABCG5 SH3BP2 ZNF136 NCMAP SWI5 TRMT44
TMEM127 BLCAP TRPC6 C1orf226 SNX30 GFOD1 RFX1 SGCA ZC2HC1A TK2 KLHL4 KLHL21 APMAP RABEP2 GOLPH3 LIPG ARMS2 BCAP31 TBC1D20 PARD3 SLC12A3 ARPC1A MAP3K14 GNPDA2 CFAP97
RAB40C LIG3 LRRK1 C18orf32 ASB6 STMN3 PLCD1 NRXN2 NOLC1 CHST4 RASD2 RNF215 YWHAB PRRG3 GJD3 HELLS ORC4 EOLA1 ZNF689 ARHGEF7 GSTM5 ANKRD66 GPA33 MATCAP2 TMED5
ASCL4 VPS37D PCGF3 CHRM1 ZDHHC8 RPRD1B RPL17-C18orf32 SIRAL1 ARHGDIB CDC42BPB RGS11 GAB3 UBE2D2 AZI2 PNPLA4 C21orf58 TMEM9 SH3PXD2B UROC1 RFWD3 TBX3 LRRTM4 TNNI1 FAM13B SRP19
TRPS1 PDS5B NIBAN1 VAV3 PLAG1 TYRP1 OR7A5 PRR5 AK2 TRMT6 ASAH1 ZMIZ2 CHN2 BTNL8 UBE2QL1 NR3C1 B3GNT3 DIO1 IL11 IPMK IKZF4 CYLD SLC38A7 ZNF493 CYP2S1
PPM1D POC1B TMOD2 SRD5A2 EXOSC2 TMEM178A IRAG1 PKLR FPGT STX2 FGF2 NETO1 CPED1 CRLF3 RNF34 GBE1 FLCN SPTLC2 ATP9B FHIP2B SHMT1 POP4 RUNX1 PTAR1 SLC6A19
DENND11 SLC30A4 DUSP9 SCMH1 E2F1 DKK2 SYNJ1 MTCL2 COTL1 DIDO1 EXOG MRTO4 TCL1B ADAM19 VCP CCP110 STEEP1 LOXL2 MIB1 TRAFD1 MAP9 NTSR1 DUSP10 FAM217B SRPRB
PGM2L1 NKRF ALOX5 AFAP1L1 KIAA0930 ZNF551 TDP1 MRM3 MAPRE3 FN3K

Set: hsa-miR-3138
Link: http://www.targetscan.org/cgi-bin/targetscan/vert_70/targetscan.cgi?mirg=hsa-miR-3138
